Organism: Mus musculus
Source: Mouse Genome Informatics, Mammalian Phenotype annotations of single-gene genotypes

Genes whose perturbation gives this phenotype (22):
- Atm (ataxia telangiectasia mutated): Atm<tm1Mfl>/Atm<+> PMID:12195425
- Bap1 (Brca1 associated protein 1): Bap1<em1Test>/Bap1<+> PMID:26896281; Bap1<em2Test>/Bap1<+> PMID:26896281; Bap1<em3Test>/Bap1<+> PMID:26896281
- Cdkn1b (cyclin dependent kinase inhibitor 1B): Cdkn1b<tm1Ako>/Cdkn1b<tm1Ako> PMID:27354067
- Cul9 (cullin 9): Cul9<tm1.2Yxi>/Cul9<tm1.2Yxi> PMID:21487039
- Fancf (Fanconi anemia, complementation group F): Fancf<tm1Nki>/Fancf<tm1Nki> PMID:21915857
- Foxo3 (forkhead box O3): Foxo3<tm1.1Rdp>/Foxo3<tm1.1Rdp> PMID:17254969
- Fshr (follicle stimulating hormone receptor): Fshr<tm1Saco>/Fshr<+> PMID:12135868
- Helq (helicase, POLQ-like): Helq<Gt(RRF112)Byg>/Helq<Gt(RRF112)Byg> PMID:24005329
- Htatip2 (HIV-1 Tat interactive protein 2): Htatip2<tm1Hx>/Htatip2<+> PMID:14695192
- Inha (inhibin alpha): Inha<tm1Bay>/Inha<tm1Bay> PMID:1448148; Inha<tm1Bay>/Inha<tm1Bay> PMID:12855748
- Lats1 (large tumor suppressor): Lats1<tm1Tx>/Lats1<tm1Tx> PMID:9988269
- Mcm8 (minichromosome maintenance 8 homologous recombination repair factor): Mcm8<tm1.1Geno>/Mcm8<tm1.1Geno> PMID:22771120
- Mcm9 (minichromosome maintenance 9 homologous recombination repair factor): Mcm9<Gt(AW0655)Wtsi>/Mcm9<Gt(AW0655)Wtsi> PMID:21987787; Mcm9<Gt(XG743)Byg>/Mcm9<Gt(XG743)Byg> PMID:21987787; Mcm9<Gt(AW0655)Wtsi>/Mcm9<Gt(XG743)Byg> PMID:21987787
- Men1 (multiple endocrine neoplasia 1): Men1<tm1.1Gfk>/Men1<+> PMID:17044021; Men1<tm2.1Gfk>/Men1<+> PMID:17044021; Men1<tm1Zqw>/Men1<+> PMID:12819299; 1 more
- Pcsk6 (proprotein convertase subtilisin/kexin type 6): Pcsk6<tm1Rob>/Pcsk6<tm1Rob> PMID:21183657
- Rint1 (RAD50 interactor 1): Rint1<tm1Whl>/Rint1<+> PMID:17470549
- Sav1 (salvador family WW domain containing 1): Sav1<tm1Dlim>/Sav1<+> PMID:20404163
- Smad4 (SMAD family member 4): Smad4<m4Mag>/Smad4<+> PMID:16518688
- Sptbn1 (spectrin beta, non-erythrocytic 1): Sptbn1<tm1Mish>/Sptbn1<+> PMID:20739274
- Tom1l2 (target of myb1-like 2 (chicken)): Tom1l2<Gt(XG909)Byg>/Tom1l2<Gt(XG909)Byg> PMID:18343975
- Trim37 (tripartite motif-containing 37): Trim37<Gt(RRO307)Byg>/Trim37<Gt(RRO307)Byg> PMID:27044324
- Trp53 (transformation related protein 53): Trp53<tm1.2Awbr>/Trp53<tm1.2Awbr> PMID:21411755; Trp53<tm1.2Awbr>/Trp53<+> PMID:21411755

Further genes annotated to more specific terms (5):
Msh5 Dclre1a Atad5 Ccdc80 Cdk5rap2

Phenotype: increased ovary tumor incidence
greater than the expected number of neoplams in the ovary occurring in a specific population in a given time period
Identifier: MP:0008000
Synonyms: increased ovarian tumor incidence; increased ovarian tumour incidence; increased ovary tumour incidence
Parent terms: is a abnormal ovary morphology; is a increased gonad tumor incidence; is a increased gland tumor incidence
Child terms with annotated genes: increased ovarian carcinoma incidence (2); increased ovarian teratoma incidence (1); increased granulosa cell tumor incidence (5); increased ovary adenoma incidence (2)
